microRNA set: regulation of keratinocyte proliferation (GO:0010837)
Species: Homo sapiens
Database: miEAA, GO Annotations indirect mature

microRNAs (203):
hsa-let-7a-5p, hsa-let-7b-5p, hsa-miR-1-3p, hsa-miR-100-3p, hsa-miR-103a-2-5p, hsa-miR-105-5p, hsa-miR-1207-5p, hsa-miR-124-3p, hsa-miR-1245b-3p, hsa-miR-1252-3p, hsa-miR-126-5p, hsa-miR-1271-5p, hsa-miR-1275, hsa-miR-1277-5p, hsa-miR-128-3p, hsa-miR-1299, hsa-miR-1321, hsa-miR-1323, hsa-miR-141-5p, hsa-miR-149-3p, hsa-miR-155-5p, hsa-miR-17-3p, hsa-miR-181a-5p, hsa-miR-181b-5p, hsa-miR-181c-5p,
hsa-miR-181d-5p, hsa-miR-182-5p, hsa-miR-183-5p, hsa-miR-186-5p, hsa-miR-18a-5p, hsa-miR-193b-5p, hsa-miR-208a-5p, hsa-miR-208b-5p, hsa-miR-2110, hsa-miR-216a-3p, hsa-miR-26b-5p, hsa-miR-27a-3p, hsa-miR-27b-3p, hsa-miR-29a-3p, hsa-miR-29b-1-5p, hsa-miR-3074-5p, hsa-miR-30a-3p, hsa-miR-30a-5p, hsa-miR-30b-5p, hsa-miR-30c-5p, hsa-miR-30d-3p, hsa-miR-30d-5p, hsa-miR-30e-3p, hsa-miR-30e-5p, hsa-miR-31-3p,
hsa-miR-3140-3p, hsa-miR-3148, hsa-miR-3152-5p, hsa-miR-3157-5p, hsa-miR-3175, hsa-miR-3179, hsa-miR-3182, hsa-miR-3185, hsa-miR-335-3p, hsa-miR-335-5p, hsa-miR-346, hsa-miR-34a-5p, hsa-miR-3614-3p, hsa-miR-3658, hsa-miR-3662, hsa-miR-3667-3p, hsa-miR-3681-3p, hsa-miR-3686, hsa-miR-376a-5p, hsa-miR-382-5p, hsa-miR-3910, hsa-miR-3925-3p, hsa-miR-3942-3p, hsa-miR-3944-5p, hsa-miR-3977,
hsa-miR-423-5p, hsa-miR-4270, hsa-miR-4271, hsa-miR-4297, hsa-miR-4317, hsa-miR-4422, hsa-miR-4441, hsa-miR-4447, hsa-miR-4472, hsa-miR-4481, hsa-miR-4493, hsa-miR-4504, hsa-miR-4524a-3p, hsa-miR-4525, hsa-miR-4645-5p, hsa-miR-4663, hsa-miR-4665-5p, hsa-miR-4668-5p, hsa-miR-4673, hsa-miR-4685-5p, hsa-miR-4709-3p, hsa-miR-4720-3p, hsa-miR-4723-5p, hsa-miR-4725-3p, hsa-miR-4728-5p,
hsa-miR-4739, hsa-miR-4745-5p, hsa-miR-4753-3p, hsa-miR-4756-5p, hsa-miR-4760-5p, hsa-miR-4763-3p, hsa-miR-4768-5p, hsa-miR-4782-5p, hsa-miR-4795-3p, hsa-miR-4797-3p, hsa-miR-495-5p, hsa-miR-498-5p, hsa-miR-5010-5p, hsa-miR-506-3p, hsa-miR-5093, hsa-miR-5100, hsa-miR-513a-5p, hsa-miR-515-5p, hsa-miR-516b-5p, hsa-miR-5186, hsa-miR-5190, hsa-miR-519e-5p, hsa-miR-545-5p, hsa-miR-548a-3p, hsa-miR-548an,
hsa-miR-548ar-3p, hsa-miR-548at-5p, hsa-miR-548av-3p, hsa-miR-548az-3p, hsa-miR-548e-3p, hsa-miR-548f-3p, hsa-miR-548g-3p, hsa-miR-548o-3p, hsa-miR-5581-5p, hsa-miR-5582-3p, hsa-miR-569, hsa-miR-5692b, hsa-miR-5692c, hsa-miR-5698, hsa-miR-5700, hsa-miR-5706, hsa-miR-581, hsa-miR-586, hsa-miR-605-3p, hsa-miR-6077, hsa-miR-6083, hsa-miR-6126, hsa-miR-6134, hsa-miR-624-3p, hsa-miR-625-5p,
hsa-miR-627-3p, hsa-miR-6499-3p, hsa-miR-6507-5p, hsa-miR-656-3p, hsa-miR-6721-5p, hsa-miR-6731-5p, hsa-miR-6732-5p, hsa-miR-6734-3p, hsa-miR-6740-3p, hsa-miR-6754-5p, hsa-miR-6778-3p, hsa-miR-6780b-5p, hsa-miR-6783-5p, hsa-miR-6785-5p, hsa-miR-6791-3p, hsa-miR-6793-5p, hsa-miR-6796-3p, hsa-miR-6798-5p, hsa-miR-6800-5p, hsa-miR-6809-3p, hsa-miR-6814-5p, hsa-miR-6829-3p, hsa-miR-6832-3p, hsa-miR-6833-3p, hsa-miR-6835-3p,
hsa-miR-6836-3p, hsa-miR-6837-3p, hsa-miR-6837-5p, hsa-miR-6853-3p, hsa-miR-6864-5p, hsa-miR-6868-3p, hsa-miR-6870-5p, hsa-miR-6883-5p, hsa-miR-6888-5p, hsa-miR-7-1-3p, hsa-miR-7-2-3p, hsa-miR-7111-5p, hsa-miR-7113-5p, hsa-miR-7160-5p, hsa-miR-7515, hsa-miR-766-3p, hsa-miR-7852-3p, hsa-miR-7853-5p, hsa-miR-8061, hsa-miR-8070, hsa-miR-8077, hsa-miR-8085, hsa-miR-9-3p, hsa-miR-92a-2-5p, hsa-miR-942-5p,
hsa-miR-9500, hsa-miR-96-5p, hsa-miR-98-5p
